Organism: Homo sapiens
Source: Enrichr library lncHUB lncRNA Co-Expression
Set type: genes whose expression correlates most with the named gene across public RNA-seq samples
Resource: https://amp.pharm.mssm.edu/lnchub/

Genes (100):
- ENOPH1 (enolase-phosphatase 1)
- TMEM185B (transmembrane protein 185B)
- PLEKHB2 (pleckstrin homology domain containing B2)
- POT1 (protection of telomeres 1)
- ATP6V0A4 (ATPase H+ transporting V0 subunit a4)
- BSND (barttin CLCNK type accessory subunit beta)
- ACTL6A (actin like 6A)
- LRRIQ3 (leucine rich repeats and IQ motif containing 3)
- RTN4 (reticulon 4)
- RACGAP1 (Rac GTPase activating protein 1)
- FAM24B (family with sequence similarity 24 member B)
- MTPN (myotrophin)
- INSYN2A (inhibitory synaptic factor 2A)
- LOC107983987 (small integral membrane protein 34B)
- FGF9 (fibroblast growth factor 9)
- MAP4K3 (mitogen-activated protein kinase kinase kinase kinase 3)
- LMBR1 (limb development membrane protein 1)
- VBP1 (VHL binding protein 1)
- AMIGO2 (adhesion molecule with Ig like domain 2)
- ATP6V1G3 (ATPase H+ transporting V1 subunit G3)
- TMEM181 (transmembrane protein 181)
- PFN2 (profilin 2)
- PRKAG2 (protein kinase AMP-activated non-catalytic subunit gamma 2)
- DUS4L (dihydrouridine synthase 4 like)
- LINC03042 (long independently transcribed non-coding RNA 3042)
- SELENOI (selenoprotein I)
- RAD21 (RAD21 cohesin complex component)
- CCDC117 (coiled-coil domain containing 117)
- MZT1 (mitotic spindle organizing protein 1)
- CSNK2A3 (casein kinase 2 alpha 3)
- LRRC34 (leucine rich repeat containing 34)
- TMEM255A (transmembrane protein 255A)
- SCAMP1 (secretory carrier membrane protein 1)
- PRMT3 (protein arginine methyltransferase 3)
- PNPLA8 (patatin like domain 8, phospholipase A2)
- PLCG2 (phospholipase C gamma 2)
- CKAP5 (cytoskeleton associated protein 5)
- DMRT2 (doublesex and mab-3 related transcription factor 2)
- METTL2A (methyltransferase 2A, tRNA N3-cytidine)
- CENPQ (centromere protein Q)
- TMEM116 (transmembrane protein 116)
- RAB40B (RAB40B, member RAS oncogene family)
- GTF2H3 (general transcription factor IIH subunit 3)
- NUP205 (nucleoporin 205)
- DCPH1 (damage control phosphatase 1)
- TMEM213 (transmembrane protein 213)
- HACD3 (3-hydroxyacyl-CoA dehydratase 3)
- KRTAP5-8 (keratin associated protein 5-8)
- PTGER3 (prostaglandin E receptor 3)
- PIGW (phosphatidylinositol glycan anchor biosynthesis class W)
- TSPAN5 (tetraspanin 5)
- SLC30A8 (solute carrier family 30 member 8)
- GPAT3 (glycerol-3-phosphate acyltransferase 3)
- HLTF (helicase like transcription factor)
- DYNLT3 (dynein light chain Tctex-type 3)
- MOB1B (MOB kinase activator 1B)
- SRPK2 (SRSF protein kinase 2)
- CPNE3 (copine 3)
- TMEM61 (transmembrane protein 61)
- BAG4 (BAG cochaperone 4)
- ATP6V1A (ATPase H+ transporting V1 subunit A)
- RNF13 (ring finger protein 13)
- CA12 (carbonic anhydrase 12)
- VAV3 (vav guanine nucleotide exchange factor 3)
- PSMD2 (proteasome 26S subunit ubiquitin receptor, non-ATPase 2)
- TSPAN13 (tetraspanin 13)
- NSD3 (nuclear receptor binding SET domain protein 3)
- DDHD2 (DDHD domain containing 2)
- AMZ2 (archaelysin family metallopeptidase 2)
- FOXD1 (forkhead box D1)
- OTUD6B (OTU deubiquitinase 6B)
- THAP5 (THAP domain containing 5)
- AP2B1 (adaptor related protein complex 2 subunit beta 1)
- SELENOT (selenoprotein T)
- SLC4A9 (solute carrier family 4 member 9)
- COMMD2 (COMM domain containing 2)
- AFF3 (ALF transcription elongation factor 3)
- FOXI1 (forkhead box I1)
- GFM1 (G elongation factor mitochondrial 1)
- LYPLA1 (lysophospholipase 1)
- ANKUB1 (ankyrin repeat and ubiquitin domain containing 1)
- AQP6 (aquaporin 6)
- SMIM34 (small integral membrane protein 34)
- TRIP13 (thyroid hormone receptor interactor 13)
- TMEM209 (transmembrane protein 209)
- OPA1 (OPA1 mitochondrial dynamin like GTPase)
- TMEM101 (transmembrane protein 101)
- KIF21A (kinesin family member 21A)
- ARL6 (ARF like GTPase 6)
- COX6C (cytochrome c oxidase subunit 6C)
- E2F7 (E2F transcription factor 7)
- ITPR2 (inositol 1,4,5-trisphosphate receptor type 2)
- WBP11 (WW domain binding protein 11)
- STARD7 (StAR related lipid transfer domain containing 7)
- PIGX (phosphatidylinositol glycan anchor biosynthesis class X)
- ARSJ (arylsulfatase family member J)
- NKAIN1 (sodium/potassium transporting ATPase interacting 1)
- ATP6V0D2 (ATPase H+ transporting V0 subunit d2)
- RSRC1 (arginine and serine rich coiled-coil 1)
- NMD3 (NMD3 ribosome export adaptor)

Set: LINC01386
